cytoplasmic side of endoplasmic reticulum membrane
Macaca mulatta, Gene Ontology annotations

The leaflet of the endoplasmic reticulum membrane that faces the cytoplasm, including any protein embedded in, attached to, or peripherally associated with it.

Identifier: GO:0098554
Parent terms: is a cytoplasmic side of membrane; part of endoplasmic reticulum membrane
Child terms with annotated genes: cytoplasmic side of rough endoplasmic reticulum membrane (2)
Aspect: cellular component
Evidence codes: IBA biological aspect of ancestor; IEA electronic annotation

Genes annotated directly (5):
- ALG13 (ALG13 UDP-N-acetylglucosaminyltransferase subunit): is active in, IBA; IEA
- HM13 (histocompatibility minor 13): located in, IEA | is active in, IBA
- LOC106994601: is active in, IBA | located in, IEA
- OTULINL (OTU deubiquitinase with linear linkage specificity like): is active in, IBA | located in, IEA
- SPPL2C (signal peptide peptidase like 2C): is active in, IBA | located in, IEA

Genes annotated directly: is active in, IEA (15):
- ALG2 (ALG2 alpha-1,3/1,6-mannosyltransferase)
- ALG5 (ALG5 dolichyl-phosphate beta-glucosyltransferase)
- CERS1 (ceramide synthase 1)
- CERS2 (ceramide synthase 2)
- CERS4 (ceramide synthase 4)
- DEGS1 (delta 4-desaturase, sphingolipid 1)
- FDFT1 (farnesyl-diphosphate farnesyltransferase 1)
- HMGCR (3-hydroxy-3-methylglutaryl-CoA reductase)
- KDSR (3-ketodihydrosphingosine reductase)
- LSS (lanosterol synthase)
- SPTLC1 (serine palmitoyltransferase long chain base subunit 1)
- SPTLC2 (serine palmitoyltransferase long chain base subunit 2)
- SPTSSA (serine palmitoyltransferase small subunit A)
- SQLE (squalene epoxidase)
- VAPA (VAMP associated protein A)

Genes annotated directly: located in, IEA (9):
- SPPL2A (signal peptide peptidase like 2A)
- TRPM7 (transient receptor potential cation channel subfamily M member 7)
- SPPL2B (signal peptide peptidase like 2B)
- PTPN1 (protein tyrosine phosphatase non-receptor type 1)
- EPM2A (EPM2A glucan phosphatase, laforin)
- SPPL3 (signal peptide peptidase like 3)
- ITPR3 (inositol 1,4,5-trisphosphate receptor type 3)
- EPM2AIP1 (EPM2A interacting protein 1)
- PKD2 (polycystin 2, transient receptor potential cation channel)
